Organism: Caenorhabditis elegans
Source: Gene Ontology annotations
Aspect: biological process
Evidence codes: IBA biological aspect of ancestor

Genes annotated directly (1):
- nlg-1 (Carboxylesterase type B domain-containing protein;Neuroligin-1): involved in, IBA

GO term: postsynaptic membrane assembly
The aggregation, arrangement and bonding together of a set of components to form a postsynaptic membrane, a specialized area of membrane facing the presynaptic membrane on the tip of the nerve ending and separated from it by a minute cleft (the synaptic cleft).
Identifier: GO:0097104
Synonyms: post-synaptic membrane assembly
Parent terms: is a postsynaptic membrane organization; is a membrane assembly; part of postsynapse assembly
